RSF complex
Xenopus laevis, Gene Ontology annotations

An ISWI complex that contains an ATPase subunit of the ISWI family (SNF2H in mammals) and an RSF1 homolog. It mediates nucleosome deposition and generates regularly spaced nucleosome arrays. In mammals, RSF is involved in regulation of transcription from RNA polymerase II promoters).

Identifier: GO:0031213
Synonyms: remodeling and spacing factor complex
Parent terms: is a ISWI-type complex
Aspect: cellular component
Evidence codes: IEA electronic annotation

Genes annotated directly (1):
- rsf1.S (remodeling and spacing factor 1 S homeolog): part of, IEA
